Organism: Homo sapiens
Source: Rat Genome Database disease ontology annotations
Evidence codes: EXP inferred from experiment; IAGP association of genotype and phenotype

Genes annotated directly (29):
- ABCA4 (ATP binding cassette subfamily A member 4): IAGP from ClinVar PMID:11017087
- ADCY5 (adenylate cyclase 5): IAGP from ClinVar PMID:11310626
- ATP1A3 (ATPase Na+/K+ transporting subunit alpha 3): IAGP from ClinVar PMID:15260953
- ATP7B (ATPase copper transporting beta): IAGP from ClinVar PMID:25741868
- COL6A3 (collagen type VI alpha 3 chain): IAGP from ClinVar PMID:28492532
- DHX37 (DEAH-box helicase 37): IAGP from ClinVar PMID:28492532
- DRD3 (dopamine receptor D3): EXP from CTD; IAGP from ClinVar; IAGP from OMIM; 2 more
- EBF3 (EBF transcription factor 3): IAGP from ClinVar PMID:25741868
- ERCC4 (ERCC excision repair 4, endonuclease catalytic subunit): IAGP from ClinVar PMID:20221251
- EYA1 (EYA transcriptional coactivator and phosphatase 1): IAGP from ClinVar PMID:17576681
- GLI2 (GLI family zinc finger 2): IAGP from ClinVar PMID:25741868
- ITPR1 (inositol 1,4,5-trisphosphate receptor type 1): IAGP from ClinVar PMID:25741868
- KMT2D (lysine methyltransferase 2D): IAGP from ClinVar PMID:28492532
- MAGEL2 (MAGE family member L2): IAGP from ClinVar PMID:28492532
- MORC2 (MORC family CW-type zinc finger 2): IAGP from ClinVar PMID:25741868
- MT-TK (mitochondrially encoded tRNA lysine): IAGP from ClinVar PMID:12784281
- PNPLA6 (patatin like domain 6, lysophospholipase): IAGP from ClinVar PMID:24355708
- SHANK3 (SH3 and multiple ankyrin repeat domains 3): IAGP from ClinVar PMID:25741868
- SPG11 (SPG11 vesicle trafficking associated, spatacsin): IAGP from ClinVar PMID:19194956
- SPOP (speckle type BTB/POZ protein): IAGP from ClinVar PMID:25741868
- SPTBN2 (spectrin beta, non-erythrocytic 2): IAGP from ClinVar PMID:25741868
- STXBP1 (syntaxin binding protein 1): IAGP from ClinVar PMID:25741868
- TH (tyrosine hydroxylase): IAGP from ClinVar PMID:20056467
- TLL2 (tolloid like 2): IAGP from ClinVar PMID:25741868
- TRIO (trio Rho guanine nucleotide exchange factor): IAGP from ClinVar; IAGP from ClinVar PMID:25741868
- TSPEAR (thrombospondin type laminin G domain and EAR repeats): IAGP from ClinVar PMID:24033266
- VPS13A (vacuolar protein sorting 13 homolog A): IAGP from ClinVar PMID:25741868
- WFS1 (wolframin ER transmembrane glycoprotein): IAGP from ClinVar PMID:12955714
- ZFYVE26 (zinc finger FYVE-type containing 26): IAGP from ClinVar PMID:25741868

Genes annotated directly: IAGP from ClinVar (5):
HCN2 PDZD4 ZNF865 AFF2 IMMT

Disease: essential tremor 1
An essential tremor that has material basis in heterozygous mutation in the DRD3 gene on chromosome 3q13.31.
Identifier: DOID:0111428
Synonyms: ETM1; familial essential tremor 1; FET1; Hereditary Essential Tremor, 1
Parent terms: is a autosomal dominant disease; is a essential tremor
